# Widened distal phalanges

Organism: Homo sapiens
Source: Human Phenotype Ontology gene annotations

Genes with this phenotype in their diseases (3):
- CREBBP (CREB binding lysine acetyltransferase): Rubinstein-Taybi syndrome due to CREBBP mutations (ORPHA:353277, very frequent)
- EP300 (EP300 lysine acetyltransferase): Rubinstein-Taybi syndrome due to EP300 haploinsufficiency (ORPHA:353284, very frequent)
- FLNB (filamin B): atelosteogenesis type III (OMIM:108721)

Further genes annotated to more specific terms (1):
- COL11A1 (collagen type XI alpha 1 chain)

Identifier: HP:0006200
Synonyms: Widened outermost bone of limb
Parent terms: is a Broad phalanx
Child terms with annotated genes: Wide tufts of distal phalanges (1)
